Gene list: MP_ABNORMAL_VASCULAR_REGRESSION
Species: Mus musculus
Database: MSigDB 2026.2.Mm, Mammalian Phenotype Ontology
Description: premature regression or persistence of vessels programmed to regress and/or loss of vessels not programmed to regress
Exact source: MP:0000364

Members (34):
Ahr Aip Angpt2 Arhgef15 Arid3b Arnt Ate1 Cacna1c Dll4 Ednra Flna Foxc1 Gpc3 Hif1a Hpgd Lef1 Map3k7 Matr3 Mib1 Myh11 Nrarp Numb Pcsk5 Ptger4 Ptgs2
Ptprb Rbpj Rbpms Ripply3 Slco2a1 Smarca4 Tbx4 Tfap2b Vegfa
